# Brivanib

Organism: Homo sapiens
Source: DSigDB
Evidence: PubChem bioassay activity

Targets (1):
- YES1 (YES proto-oncogene 1, Src family tyrosine kinase): Potency 1.7291 uM
